GO term: sperm annulus
Species: Homo sapiens
Database: Gene Ontology annotations
Description: The ring-like, filamentous structure located at the distal end of the midpiece of the sperm flagellum; the annulus is thought to form a diffusion barrier between the midpiece and the principal piece and serve as a stabilizing structure for tail rigidity.
Identifier: GO:0097227
Parent terms: is a cellular anatomical structure; part of sperm flagellum
Aspect: cellular component
Evidence codes: IBA biological aspect of ancestor; IDA direct assay; IEA electronic annotation; ISS sequence or structural similarity

Genes annotated directly (13):
- ADGB (androglobin): is active in, IBA | located in, IEA
- CBY3 (chibby family member 3): located in, ISS
- CIBAR1 (CBY1 interacting BAR domain containing 1): located in, ISS
- DDX6 (DEAD-box helicase 6): located in, IEA
- DNAH7 (dynein axonemal heavy chain 7): located in, IDA
- DNHD1 (dynein heavy chain domain 1): located in, IDA
- SEPTIN10 (septin 10): located in, IDA
- SEPTIN12 (septin 12): located in, IDA; IDA PMID:22275165; IEA
- SEPTIN2 (septin 2): located in, IDA PMID:25588830
- SEPTIN4 (septin 4): is active in, IBA | located in, IDA; IDA PMID:25588830
- SEPTIN6 (septin 6): located in, IDA PMID:25588830
- SEPTIN7 (septin 7): located in, IDA PMID:25588830
- SLC26A8 (solute carrier family 26 member 8): located in, IDA PMID:17517695; IDA PMID:22121115
